AGCACCA
Mus musculus, miEAA, miRBase Seed family mature

microRNAs (3):
mmu-miR-29a-3p, mmu-miR-29b-3p, mmu-miR-29c-3p
